Organism: Mus musculus
Source: Mouse Genome Informatics, Mammalian Phenotype annotations of single-gene genotypes

Genes whose perturbation gives this phenotype (2):
- Abcg5 (ATP binding cassette subfamily G member 5): Abcg5<tm1Plo>/Abcg5<tm1Plo> PMID:14699507
- Abcg8 (ATP binding cassette subfamily G member 8): Abcg8<tm1Elk>/Abcg8<tm1Elk> PMID:15040800

Phenotype: increased circulating phytosterol level
increase in the amount of phytosterols in the blood; commonly ingested phytosterols include beta-sitosterol, campesterol, and stigmasterol
Identifier: MP:0010078
Synonyms: increased circulating phytosterol concentration; increased circulating plant sterol concentration; increased circulating plant sterol level
Parent terms: is a abnormal circulating phytosterol level; is a increased phytosterol level
